dGMP metabolic process
Dictyostelium discoideum, Gene Ontology annotations

The chemical reactions and pathways involving dGMP, deoxyguanosine monophosphate (2'-deoxyguanosine 5'-phosphate).

Identifier: GO:0046054
Synonyms: dGMP metabolism
Parent terms: is a purine deoxyribonucleotide metabolic process; is a purine deoxyribonucleoside monophosphate metabolic process
Aspect: biological process
Evidence codes: ISS sequence or structural similarity

Genes annotated directly (1):
- DDB_G0279053 (hypothetical protein): involved in, ISS
